Organism: Xenopus tropicalis
Source: Alliance of Genome Resources disease annotations
Evidence codes: IEA electronic annotation

Associated genes (1):
- nup37 (nucleoporin 37kDa): implicated via orthology, IEA based on NUP37 (Hsa)

Disease: primary autosomal recessive microcephaly 24
A primary autosomal recessive microcephaly that has material basis in homozygous mutation in the NUP37 gene on chromosome 12q23.
Identifier: DOID:0051035
Synonyms: MCPH24
Parent terms: is a autosomal recessive primary microcephaly
